Organism: Mus musculus
Source: Enrichr library KOMP2 Mouse Phenotypes 2022
Set type: genes associated with a phenotype
Resource: https://www.mousephenotype.org/

Genes (9):
- Asxl1 (ASXL transcriptional regulator 1)
- Barx2 (BarH-like homeobox 2)
- Pcdh18 (protocadherin 18)
- Arap1 (ArfGAP with RhoGAP domain, ankyrin repeat and PH domain 1)
- Pax6 (paired box 6)
- Pah (phenylalanine hydroxylase)
- Cops7a (COP9 signalosome subunit 7A)
- Polg2 (polymerase (DNA directed), gamma 2, accessory subunit)
- Hsd17b4 (hydroxysteroid (17-beta) dehydrogenase 4)

Gene set: Cataract (MPATH:29)
